Organism: Homo sapiens
Source: ChEA3 tissue library, heart
Content: genes co-expressed with the factor in samples of this tissue

Co-expressed genes (300):
RP11-88I21.1, SLC25A3P1, OR52A1, CTB-88F18.3, RAX, SEMG1, RESP18, DMRTB1, GH2, TUBB8P6, SPANXC, MROH3P, PDCL2, KRT75, PRSS41, LGALS7B, RIT2, PKMP4, RP11-77P16.1, AF165138.7, RP11-329A14.2, MAGEA6, RPL21P13, RPLP0P11, RPS8P6,
RPS7P6, RP1-15D7.1, RPS15AP9, CFL1P4, RP11-168P6.2, RP11-672L10.5, RP11-451J24.1, SPMIP9, RP1-146I3.1, BTF3P7, PYDC1, CD164L2, RPS4XP19, PABPC1L2B, DPEP3, LHX5, RP11-356M20.1, SAR1AP1, SOX14, UBBP3, NGB, FAM90A28P, TLX3, MAGEB2, RPL7P5,
SLC32A1, AC004920.2, AC092933.3, RP1-182O16.1, RANP5, PADI3, ASS1P6, DYNLL1P3, AC005229.5, FTLP14, GLT6D1, MAGEA12, HSPD1P8, RPL7AP38, SHC1P1, ALG1L7P, RP11-126D17.1, OR5H8, AC092569.2, ATP6V1E1P1, CCDC92B, RPL36AP6, RPL17P51, C1QL2, PRSS29P,
RP11-547M24.1, CALHM3, RP11-458F8.3, SPATA31A3, RPL12P21, AC104131.1, CACNG5, HNRNPCP10, RTBDN, C1DP2, RP11-440K22.1, PTPRN, CRYGD, CPNE9, TUBB8P9, EEF1A1P41, CTC-458A3.1, RP11-313E4.1, RDH8, HCG4P8, RP11-44N17.1, EIF1P4, TGIF1P1, C1orf94, RPL34P33,
VDAC1P3, ATP5MC2P1, GRM4, EIF5AP4, CHRNA9, AC009413.2, SPATA16, CYP2A13, KLF18, GPR6, CLDN7, MAGEB17, HTR6, AC068137.13, C19orf84, GAB4, VSTM2B, BHLHA9, RPL21P6, AADACL3, FGF4, NPM1P50, RP11-147K6.2, RHBDF1P1, EIF1P7,
COX5BP1, AC009362.2, PRR13P4, RP11-298C3.2, NDUFB9P2, AC008155.1, NR5A1, RP4-595K12.2, MAGEA9, RP11-166J22.1, TUBB2B, GAPDHP51, PABPC1P10, GRB7, RP6-29D12.3, RPS24P6, CYP2S1, HMGA1P3, CTD-2538A21.1, AC079305.5, CYCSP42, RPL36AP53, PALM3, CLIC1P1, SDC4P,
GNAI2P1, PYY, RP11-534L6.3, MAGEA2B, RP11-543B16.2, FBXL16, CST5, RP11-30K9.7, ASS1P5, RPS2P2, RP11-267D19.2, RP11-344H11.5, RP11-307I14.2, CCT5P2, HTR2C, TMSB4XP8, TUBB4BP7, CRISP2, HS3ST6, HLA-DPA3, TEX13B, ACTBP2, HMGA1P6, RP11-28P17.3, RPSAP49,
RP11-318C24.1, RPL13P, SNCB, TMEM132D, TUBB8B, RPL10L, C2orf78, SPANXD, CNN2P10, EPHA1, RP1-52D1.1, CDX4, SOX15, PKP4P1, RP11-389O22.4, KRT8P30, RPL3P5, RPL31P35, NUS1P4, RPS3AP22, RP13-75G22.1, CTD-2122P11.1, RPLP2P1, HMGA1, RPS4XP21,
RPS23P7, RP11-497K15.1, LRFN2, MRPL2P1, RP11-563H6.1, AC004129.9, LARGE2, ACTG1P21, BHLHE23, ERAS, RP11-344L21.1, EIF4A1P6, EEF1A1P15, CRYGEP, GAL, GSC2, CLPSL2, POU3F1, OR10A3, ACTN4P1, GARIN1B, SPDYC, WFDC5, TECRP2, CHCHD2P7,
CKMT1A, KRT18P35, BARX1, RP11-229A12.2, SNRPGP8, HLA-G, SEPTIN7P8, RP5-878I13.1, RP11-575M4.1, RP11-40H20.5, FCF1P6, TUBB7P, BTF3P9, TUBB4BP3, RP6-218J18.2, SPMIP7, CAPG, RPSAP25, CTD-2186M15.1, RPL18P13, AC114755.4, RP11-120J4.1, NKX2-4, PEBP1P2, RP11-369J21.11,
RTP1, KRTCAP3, RPL17P26, RP5-1155K23.4, CTC-512J14.7, RP11-321C24.4, RP11-467N20.7, CARMIL2, SPATA31A6, RPL35AP33, RP11-1252D15.1, DPPA2, CRB3, NANOGP2, FAM120A2P, RP11-591L14.1, RP11-804M7.2, VGF, KLK13, ADGRG5, RP11-553L6.3, CRYBG2, SP9, CD8B2, GAPDHP37,
CKS1BP5, RP11-463H24.1, UBBP4, RP11-104D3.2, EEF1A1P34, ETV3L, RP11-164C12.1, RP4-570O12.2, CTD-2643K12.1, C7orf57, NANOGP8, CLDN3, FAM90A27P, FAM131B, SUMO1P1, ETV4, HNRNPA1P23, UNC5A, RP11-759L5.2, AC108039.1, CBLC, RP11-452K20.1, MATK, ACTG1P11, ACTG1P2

Transcription factor: RBPJL (recombination signal binding protein for immunoglobulin kappa J region like)
